Organism: Homo sapiens
Source: miEAA, MNDR precursor

microRNAs (376):
hsa-let-7a-3, hsa-mir-101-1, hsa-mir-101-2, hsa-mir-103a-1, hsa-mir-103a-2, hsa-mir-103b-1, hsa-mir-103b-2, hsa-mir-105-1, hsa-mir-105-2, hsa-mir-106a, hsa-mir-10a, hsa-mir-1179, hsa-mir-1181, hsa-mir-1183, hsa-mir-1202, hsa-mir-1207, hsa-mir-122, hsa-mir-1224, hsa-mir-1227, hsa-mir-1228, hsa-mir-1229, hsa-mir-1231, hsa-mir-1233-1, hsa-mir-1233-2, hsa-mir-1234,
hsa-mir-124-1, hsa-mir-124-2, hsa-mir-124-3, hsa-mir-1245a, hsa-mir-1245b, hsa-mir-1249, hsa-mir-1256, hsa-mir-1258, hsa-mir-125b-1, hsa-mir-125b-2, hsa-mir-1260a, hsa-mir-1266, hsa-mir-127, hsa-mir-1271, hsa-mir-1273c, hsa-mir-1275, hsa-mir-128-1, hsa-mir-128-2, hsa-mir-1285-1, hsa-mir-1285-2, hsa-mir-1286, hsa-mir-129-1, hsa-mir-1290, hsa-mir-1293, hsa-mir-1296,
hsa-mir-1297, hsa-mir-1299, hsa-mir-1301, hsa-mir-1302-1, hsa-mir-1302-2, hsa-mir-1302-3, hsa-mir-1302-4, hsa-mir-1302-5, hsa-mir-1302-6, hsa-mir-1302-7, hsa-mir-1302-8, hsa-mir-1303, hsa-mir-1305, hsa-mir-1322, hsa-mir-1323, hsa-mir-135b, hsa-mir-137, hsa-mir-138-1, hsa-mir-138-2, hsa-mir-140, hsa-mir-141, hsa-mir-142, hsa-mir-143, hsa-mir-144, hsa-mir-1469,
hsa-mir-146a, hsa-mir-146b, hsa-mir-1471, hsa-mir-147a, hsa-mir-147b, hsa-mir-148b, hsa-mir-149, hsa-mir-151a, hsa-mir-151b, hsa-mir-152, hsa-mir-153-1, hsa-mir-153-2, hsa-mir-154, hsa-mir-15a, hsa-mir-181a-2, hsa-mir-181b-1, hsa-mir-181b-2, hsa-mir-181c, hsa-mir-181d, hsa-mir-1827, hsa-mir-183, hsa-mir-184, hsa-mir-185, hsa-mir-187, hsa-mir-188,
hsa-mir-1909, hsa-mir-190a, hsa-mir-190b, hsa-mir-191, hsa-mir-1915, hsa-mir-193a, hsa-mir-193b, hsa-mir-194-2, hsa-mir-196b, hsa-mir-197, hsa-mir-198, hsa-mir-200a, hsa-mir-200b, hsa-mir-202, hsa-mir-206, hsa-mir-20a, hsa-mir-2110, hsa-mir-217, hsa-mir-221, hsa-mir-222, hsa-mir-224, hsa-mir-2355, hsa-mir-27b, hsa-mir-2861, hsa-mir-298,
hsa-mir-29b-2, hsa-mir-29c, hsa-mir-301a, hsa-mir-301b, hsa-mir-302d, hsa-mir-302e, hsa-mir-302f, hsa-mir-30d, hsa-mir-31, hsa-mir-3130-1, hsa-mir-3130-2, hsa-mir-3148, hsa-mir-3151, hsa-mir-3163, hsa-mir-3179-1, hsa-mir-3179-2, hsa-mir-3179-3, hsa-mir-3186, hsa-mir-3196, hsa-mir-320b-1, hsa-mir-320b-2, hsa-mir-320c-1, hsa-mir-320c-2, hsa-mir-320d-1, hsa-mir-320d-2,
hsa-mir-320e, hsa-mir-323a, hsa-mir-323b, hsa-mir-324, hsa-mir-326, hsa-mir-328, hsa-mir-329-1, hsa-mir-329-2, hsa-mir-331, hsa-mir-335, hsa-mir-337, hsa-mir-338, hsa-mir-33a, hsa-mir-33b, hsa-mir-345, hsa-mir-346, hsa-mir-361, hsa-mir-362, hsa-mir-363, hsa-mir-369, hsa-mir-370, hsa-mir-371a, hsa-mir-374a, hsa-mir-374b, hsa-mir-376a-1,
hsa-mir-376a-2, hsa-mir-376b, hsa-mir-376c, hsa-mir-378a, hsa-mir-378b, hsa-mir-378c, hsa-mir-378d-1, hsa-mir-378d-2, hsa-mir-378e, hsa-mir-378f, hsa-mir-378g, hsa-mir-378h, hsa-mir-378i, hsa-mir-379, hsa-mir-383, hsa-mir-384, hsa-mir-3940, hsa-mir-409, hsa-mir-410, hsa-mir-411, hsa-mir-421, hsa-mir-422a, hsa-mir-4257, hsa-mir-4306, hsa-mir-431,
hsa-mir-433, hsa-mir-448, hsa-mir-449a, hsa-mir-449b, hsa-mir-449c, hsa-mir-450a-1, hsa-mir-450a-2, hsa-mir-450b, hsa-mir-451a, hsa-mir-451b, hsa-mir-455, hsa-mir-483, hsa-mir-484, hsa-mir-485, hsa-mir-487a, hsa-mir-487b, hsa-mir-488, hsa-mir-489, hsa-mir-490, hsa-mir-491, hsa-mir-492, hsa-mir-493, hsa-mir-495, hsa-mir-498, hsa-mir-499b,
hsa-mir-500b, hsa-mir-501, hsa-mir-502, hsa-mir-503, hsa-mir-504, hsa-mir-505, hsa-mir-506, hsa-mir-509-1, hsa-mir-509-2, hsa-mir-509-3, hsa-mir-510, hsa-mir-513a-1, hsa-mir-513a-2, hsa-mir-513b, hsa-mir-513c, hsa-mir-514a-1, hsa-mir-514a-2, hsa-mir-514a-3, hsa-mir-516a-1, hsa-mir-516a-2, hsa-mir-516b-1, hsa-mir-516b-2, hsa-mir-517a, hsa-mir-517c, hsa-mir-518a-1,
hsa-mir-518a-2, hsa-mir-518b, hsa-mir-518c, hsa-mir-518e, hsa-mir-518f, hsa-mir-519a-1, hsa-mir-519a-2, hsa-mir-519b, hsa-mir-519c, hsa-mir-519d, hsa-mir-519e, hsa-mir-521-1, hsa-mir-521-2, hsa-mir-522, hsa-mir-524, hsa-mir-527, hsa-mir-532, hsa-mir-539, hsa-mir-542, hsa-mir-544a, hsa-mir-544b, hsa-mir-548a-1, hsa-mir-548a-2, hsa-mir-548a-3, hsa-mir-548b,
hsa-mir-548c, hsa-mir-548d-1, hsa-mir-548d-2, hsa-mir-550a-1, hsa-mir-550a-2, hsa-mir-550a-3, hsa-mir-550b-1, hsa-mir-550b-2, hsa-mir-551a, hsa-mir-552, hsa-mir-557, hsa-mir-561, hsa-mir-564, hsa-mir-567, hsa-mir-569, hsa-mir-570, hsa-mir-571, hsa-mir-572, hsa-mir-574, hsa-mir-575, hsa-mir-577, hsa-mir-583, hsa-mir-584, hsa-mir-590, hsa-mir-591,
hsa-mir-592, hsa-mir-593, hsa-mir-595, hsa-mir-596, hsa-mir-598, hsa-mir-599, hsa-mir-601, hsa-mir-602, hsa-mir-603, hsa-mir-605, hsa-mir-608, hsa-mir-610, hsa-mir-612, hsa-mir-614, hsa-mir-615, hsa-mir-616, hsa-mir-617, hsa-mir-621, hsa-mir-622, hsa-mir-624, hsa-mir-625, hsa-mir-628, hsa-mir-629, hsa-mir-630, hsa-mir-632,
hsa-mir-633, hsa-mir-636, hsa-mir-637, hsa-mir-638, hsa-mir-640, hsa-mir-642a, hsa-mir-642b, hsa-mir-646, hsa-mir-647, hsa-mir-648, hsa-mir-652, hsa-mir-655, hsa-mir-657, hsa-mir-658, hsa-mir-659, hsa-mir-660, hsa-mir-661, hsa-mir-663a, hsa-mir-663b, hsa-mir-668, hsa-mir-671, hsa-mir-675, hsa-mir-7-1, hsa-mir-7-2, hsa-mir-7-3,
hsa-mir-708, hsa-mir-711, hsa-mir-718, hsa-mir-744, hsa-mir-758, hsa-mir-760, hsa-mir-766, hsa-mir-767, hsa-mir-873, hsa-mir-874, hsa-mir-885, hsa-mir-9-1, hsa-mir-9-2, hsa-mir-9-3, hsa-mir-922, hsa-mir-933, hsa-mir-938, hsa-mir-941-1, hsa-mir-941-3, hsa-mir-941-4, hsa-mir-942, hsa-mir-944, hsa-mir-95, hsa-mir-96, hsa-mir-99a,
hsa-mir-99b

microRNA set: Congestive heart failure
